GO term: aromatic amino acid catabolic process
Species: Candida albicans SC5314
Database: Gene Ontology annotations
Description: The chemical reactions and pathways resulting in the breakdown of an amino acid whose structure includes an aromatic ring.
Identifier: GO:0009074
Synonyms: aromatic amino acid family breakdown; aromatic amino acid family catabolism; aromatic amino acid family degradation
Parent terms: is a aromatic amino acid metabolic process; is a carboxylic acid catabolic process
Child terms with annotated genes: L-tryptophan catabolic process (2); L-tyrosine catabolic process (1)
Aspect: biological process
Evidence codes: IBA biological aspect of ancestor; IMP mutant phenotype

Genes annotated directly (4):
- ARO8 (bifunctional 2-aminoadipate transaminase/aromatic-amino-acid:2-oxoglutarate transaminase): acts upstream of or within, IMP PMID:29199101 | involved in, IBA
- ARO80 (Aro80p): involved in, IBA
- ARO9 (aromatic-amino-acid:2-oxoglutarate transaminase): acts upstream of or within, IMP PMID:29199101 | involved in, IBA
- CAALFM_C600210WA (2-aminoadipate transaminase): acts upstream of or within, IMP PMID:29199101

Further genes annotated to more specific terms (3):
CAALFM_C108490WA, CAALFM_C206350CA, CAALFM_C500800CA
